GO term: EARP complex
Species: Macaca mulatta
Database: Gene Ontology annotations
Description: A quatrefoil tethering complex required for endocytic recycling.
Identifier: GO:1990745
Parent terms: is a protein-containing complex; part of recycling endosome
Aspect: cellular component
Evidence codes: IBA biological aspect of ancestor; IEA electronic annotation

Genes annotated directly (5):
- EIPR1 (EARP complex and GARP complex interacting protein 1): colocalizes with, IEA
- VPS50 (VPS50 subunit of EARP/GARPII complex): part of, IEA; IBA
- VPS51 (VPS51 subunit of GARP complex): part of, IBA; IEA
- VPS52 (VPS52 subunit of GARP complex): part of, IEA
- VPS53 (VPS53 subunit of GARP complex): part of, IEA
